Organism: Caenorhabditis elegans
Source: WormEnrichr library GO Cellular Component GeneRIF Predicted zscore
Set type: genes predicted for the term from their co-expression with genes already linked to it

Genes (200):
ndx-4, atp-5, etfa-1, ndua-13, mrpl-24, acbp-1, mrpl-4, asg-2, mrps-23, ndua-12, M04C9.1, C05C8.1, mrpl-10, tmem-258, F54A3.5, mrpl-22, C47B2.9, C25H3.7, gcsh-2, arx-4, coq-5, glrx-5, mrpl-32, F45F2.9, aprt-1,
B0205.5, stdh-1, WBGene00015951, idhg-2, mrpl-13, cisd-1, C11D2.7, ZK1098.11, mtss-1, M04C9.3, C46G7.2, mrps-17, elo-6, Y116A8C.30, atp-3, Y47G6A.22, F44E5.1, F10E7.6, dnj-21, C25H3.17, K12H4.5, lbp-6, gvd-1, dpm-1, ndub-10,
famh-136, ndus-8, F45H11.8, ndub-3, ndua-1, hpo-8, mrpl-53, cyc-2.1, nduf-6, C23G10.2, ndua-5, nuo-2, F09E5.3, dylt-1, tomm-22, cisd-3.2, F46B6.12, Y39A1A.20, atic-1, crls-1, Y18H1A.4, nduv-2, cox-14, dhs-3, natb-1,
glrx-22, kdp-1, mrps-21, mrpl-54, Y95D11A.1, eif-3.K, F35F10.6, ucr-11, cox-6A, moma-1, F28C6.8, F28B3.6, dpy-9, K07A1.10, B0250.5, nhr-96, Y37D8A.3, sir-2.2, mpc-1, lpd-9, K11D12.7, prdx-3, ndub-8, mrps-18.C, let-754,
lpd-5, ndub-5, Y39B6A.34, spcs-3, mrpl-21, F35F10.7, hint-1, C34C12.8, sel-9, mev-1, Y47H10A.4, lpd-8, popl-5, oxy-5, C14B9.10, mrps-11, ndua-8, C16A3.5, tin-10, cri-3, R144.12, mai-2, ras-2, pfd-2, eif-2beta,
sdhd-1, C30H6.8, iscu-1, vha-1, M05D6.5, got-2.2, mrps-2, ZC262.5, trx-4, gta-1, lec-12, nspc-15, F08F8.7, R04F11.2, icln-1, K07F5.15, pbs-4, Y50D7A.10, tin-13, mrpl-41, mrps-12, har-1, F28B3.10, djr-1.1, F49C12.12,
vps-22, asg-1, K05D4.5, mrpl-23, dad-1, bckd-1B, mce-1, C25H3.14, mif-2, mrps-33, mrpl-50, T09A5.5, slc-25A18.1, marb-1, bca-2, ril-1, mrps-18B, T27E9.2, R151.10, fahd-1, fbxa-64, F45E12.5, tmem-208, pbo-1, ttr-41,
mrps-14, cox-18, R119.3, tomm-7, ndub-7, cytb-5.1, pfd-4, gas-1, ttr-35, F33H2.6, mpc-2, W04E12.7, immp-2, ndab-2, Y74C10AL.2, R05D3.6, F53F4.16, nduc-2, gst-36, ndub-2, eif-3.F, F42F12.4, R07E4.3, nduf-5, Y82E9BR.22

Set: mitochondrial respiratory chain complex III (GO:0005750)
